Disease: Coffin-Siris syndrome 5
Species: Xenopus laevis
Database: Alliance of Genome Resources disease annotations
Description: A Coffin-Siris syndrome characterized by delayed psychomotor development, intellectual disability, coarse facial features, and hypoplasia of the distal phalanges, particularly the fifth digit that has material basis in heterozygous mutation in the SMARCE1 gene on chromosome 17q21.2.
Identifier: DOID:0112368
Synonyms: CSS5
Parent terms: is a Coffin-Siris syndrome
Evidence codes: IEA electronic annotation

Associated genes (2):
- smarce1.S (SWI/SNF related BAF chromatin remodeling complex subunit E1 S homeolog): implicated via orthology, IEA based on SMARCE1 (Hsa)
- smarce1.L (SWI/SNF related BAF chromatin remodeling complex subunit E1 L homeolog): implicated via orthology, IEA based on SMARCE1 (Hsa)
